Organism: Homo sapiens
Source: MSigDB 2026.2.Hs, GO biological process

Members (150):
ABCA1 ABCG5 ABCG8 ABRAXAS2 ACACB ACSL1 ADSL AGL AKR1C3 ALAD ALDH1A2 ALPL AMELX APAF1 AQP3 ARSB ASCL1 ASS1 BABAM1 BABAM2 BCHE BCKDHB BECN1 BGLAP BMP7
BRCC3 CASR CAT CCL28 CCND1 CD4 CDKN2B CDKN2D CDON COL1A1 COX4I1 CPT1A CSNK1A1 CXCL10 CYBB CYP1A1 CYP24A1 CYP26A1 CYP26B1 CYP27B1 DGAT2 DNMT3A EEF2 ENSA EPO
F5 F7 FASN FES FGF23 FOLR1 FOLR2 FOLR3 GAS6 GATA4 GCGR GCLC GCLM GDAP1 GIPR GNAI2 GPX1 GSTP1 HAL HLCS HMGCS2 HSPA9 IGFBP2 ITGA2 KANK2
KL KYNU LEP LIPG LPL LRAT LTA MAP1B MAT2A MDM2 MIR125B1 MLYCD MN1 MTHFR MTOR NCOA1 NCOA3 NFE2L2 NFKBIZ NOD2 OGT OTC OXCT1 PDK2 PDX1
PENK PHEX PIM1 PKLR PLD1 POR POSTN PPARA PPARD PPARG PRMT1 PTH RARA RPS6KB1 RXRA RYR2 SAMTOR SCAP SFRP1 SFRP2 SHMT2 SLC16A1 SLC22A4 SLC27A4 SLC34A1
SLC6A19 SLC6A4 SNAI2 SNW1 SOD2 SPP1 SREBF1 SRF SRSF2 SST STC1 STC2 TBXA2R TFAM TFRC TGFB1 TPCN2 TRIM25 TSPO TYR UCP3 USF1 VCAM1 VDR XBP1

Set: GOBP_RESPONSE_TO_NUTRIENT
response to nutrient
Exact source: GO:0007584
